# negative regulation of B cell apoptotic process

Organism: Bos taurus
Source: Gene Ontology annotations
Aspect: biological process
Evidence codes: IEA electronic annotation; ISS sequence or structural similarity

Any process that stops, prevents, or reduces the frequency, rate, or extent of B cell apoptotic process.

Genes annotated directly (3):
- AURKB (aurora kinase B): involved in, IEA; ISS
- IRS2 (insulin receptor substrate 2): involved in, IEA
- NOC2L (NOC2 like nucleolar associated transcriptional repressor): involved in, IEA

Further genes annotated to more specific terms (1):
- CD74 (CD74 molecule)

Identifier: GO:0002903
Synonyms: down regulation of B cell apoptosis; down-regulation of B cell apoptosis; downregulation of B cell apoptosis
Parent terms: is a regulation of B cell apoptotic process; is a negative regulation of lymphocyte apoptotic process
Regulates: negatively regulates B cell apoptotic process
Child terms with annotated genes: negative regulation of mature B cell apoptotic process (1)
